Compound: clofibric acid
Species: Homo sapiens
Database: DSigDB
Evidence: ChEMBL activity

Targets (1):
- CYP2D6 (cytochrome P450 family 2 subfamily D member 6 (gene/pseudogene)): AC50 5011.87 nM; Potency 5011.9 nM
